Relations of Homo sapiens KLRF1 in curated interaction databases, through Pathway Commons

KLRF1 interacts with DESI1 (IntAct/BioGRID) [PMID 32296183]; GAPDHS (IntAct/BioGRID) [PMID 26186194, 28514442, 33961781]; GTF2I (IntAct/BioGRID) [PMID 30021884]; HNF4A (BIND) [PMID 14988562]; REEP5 (IntAct/BioGRID) [PMID 26186194, 28514442, 33961781]; REEP6 (IntAct/BioGRID) [PMID 26186194, 28514442, 33961781]; TOMM40 (IntAct/BioGRID) [PMID 26186194, 28514442]; ZNG1A (IntAct/BioGRID) [PMID 26186194, 28514442].